Set: blood pressure, arterial
Species: Homo sapiens
Database: Harmonizome dataset GAD Gene-Disease Associations
Description: disease cluster belonging to disease group cardiovascular (Genetic Association Database)
Set type: disease
Association: gene-disease associations curated from genetic association studies
Measurement: genetic association by data aggregation from genome-wide association and other genetic association studies

Genes (42):
ACE, ADD1, ADD2, ADRA2A, ADRA2B, ADRA2C, ADRB1, ADRB2, AGT, AGTR1, APOB, APOC3, APOE, CETP, CYP11B2, CYP3A5, ECE1, EDN1, ESR1, ESR2, F5, F7, FGB, GNB3, IGF1R,
INS, ITGB3, LPL, MEF2A, MTHFR, MTTP, NOS3, NPPA, PCSK6, PON1, PRLHR, SCNN1G, SELE, SGK1, SLC6A2, VDR, WNK1
